Organism: Rattus norvegicus
Source: Gene Ontology annotations
Aspect: biological process
Evidence codes: ISO sequence orthology

Genes annotated directly (1):
- Gata6 (GATA binding protein 6): involved in, ISO

GO term: negative regulation of sebum secreting cell proliferation
Any process that stops, prevents or reduces the frequency, rate or extent of sebum secreting cell proliferation.
Identifier: GO:1904003
Synonyms: down regulation of sebum secreting cell proliferation; down-regulation of sebum secreting cell proliferation; downregulation of sebum secreting cell proliferation
Parent terms: is a negative regulation of epithelial cell proliferation; is a regulation of sebum secreting cell proliferation
Regulates: negatively regulates sebum secreting cell proliferation
